# extrinsic component of membrane

Organism: Arabidopsis thaliana
Source: Gene Ontology annotations
Aspect: cellular component
Evidence codes: IBA biological aspect of ancestor; IDA direct assay; IEA electronic annotation; ISS sequence or structural similarity; TAS traceable author statement

The component of a membrane consisting of gene products and protein complexes that are loosely bound to one of its surfaces, but not integrated into the hydrophobic region.

Genes annotated directly (7):
- ERD10 (Dehydrin family protein): is active in, IBA | located in, IDA PMID:18359842
- ERD14 (Dehydrin family protein): is active in, IBA | located in, IDA PMID:18359842
- PSBP-1 (photosystem II subunit P-1): located in, TAS PMID:11719511; IEA
- GPCR (G protein coupled receptor): located in, ISS PMID:17894782
- GCL1 (GCR2-like 1): located in, ISS PMID:17894782
- GCL2 (GCR2-like 2): located in, ISS PMID:17894782
- AT3G28430 (CLEC16A-like protein): located in, IDA PMID:25116949

Genes annotated directly: located in, IEA (17):
AT1G76450, AT1G77090, AT2G28605, AT3G05410, AT3G63540, AT5G27390, PnsL1, PnsL2, PnsL3, PPD1, PPD5, PPD6, PPL1, PQL3, PSBP-2, PSBQ-2, PSBQA

Genes annotated directly: is active in, IBA (6):
- AT4G39130 (Dehydrin family protein)
- COR47 (cold-regulated 47)
- LEA (dehydrin LEA)
- LTI30 (dehydrin family protein)
- RAB18
- XERO1 (dehydrin xero 1)

Further genes annotated to more specific terms (23):
GG1, AT2G32760, ATG6, AGG3, ATPI4K ALPHA, NDB2, XLG3, XLG1, DFR, TTL, AGB1, COQ3, VPS34, AT5G57300, VPS15, AT3G24200, AGG2, AT2G45990, AT2G03690, RPM1, RIN4, GP ALPHA 1, XLG2

Identifier: GO:0019898
Synonyms: extrinsic to membrane; peripheral membrane protein
Parent terms: is a cellular anatomical structure; part of membrane
Child terms with annotated genes: phosphatidylinositol 3-kinase complex (5); extrinsic component of plasma membrane (12); extrinsic component of organelle membrane (6)
